Glucose-6-phosphate Dehydrogenase Deficiency
Homo sapiens, PathWhiz, Enrichment Map gene sets

Identifier: PW122063

Genes (13):
- ALDOA (aldolase, fructose-bisphosphate A)
- DERA (deoxyribose-phosphate aldolase)
- FBP1 (fructose-bisphosphatase 1)
- G6pdx
- GPI (glucose-6-phosphate isomerase)
- PFKL (phosphofructokinase, liver type)
- PGLS (6-phosphogluconolactonase)
- PGM1 (phosphoglucomutase 1)
- PRPS1 (phosphoribosyl pyrophosphate synthetase 1)
- RBKS (ribokinase)
- RPIA (ribose 5-phosphate isomerase A)
- TALDO1 (transaldolase 1)
- TKT (transketolase)
